Organism: Xenopus tropicalis
Source: Alliance of Genome Resources disease annotations
Evidence codes: IEA electronic annotation

Associated genes (3):
- cit (citron rho-interacting serine/threonine kinase): implicated via orthology, IEA based on CIT (Hsa)
- rrp7a (ribosomal RNA processing 7 homolog A): implicated via orthology, IEA based on rrp7a (Dre)
- knl1 (kinetochore scaffold 1): implicated via orthology, IEA based on knl1 (Dre)

Further genes annotated to more specific terms (32):
ankle2, aspm, bub1, cdk4, cdk5rap2, cdk6, cenpe, cep135, cep152, copb2, dync1i2, kif14, lmnb1, lmnb2, mapkbp1, mcph1, mfsd2a, ncapd2, ncapd3, ncaph, nup37, pdcd6ip, phc1, sass6, sass6l,
stil, tcp10l2, trappc14, wdfy3, wdfy4, wdr62, znf335

Disease: primary microcephaly
A microcephaly characterized by microcephaly present at birth, where the brain is small but has normal architecture, and nonprogressive mental retardation.
Identifier: DOID:0070297
Parent terms: is a microcephaly
Child terms with annotated genes: autosomal dominant primary microcephaly (4); autosomal recessive primary microcephaly (31)
